Disease: nephrocalcinosis
Species: Rattus norvegicus
Database: Alliance of Genome Resources disease annotations
Description: A condition characterized by calcification of the renal tissue itself. It is usually seen in distal RENAL TUBULAR ACIDOSIS with calcium deposition in the DISTAL KIDNEY TUBULES and the surrounding interstitium. Nephrocalcinosis causes RENAL INSUFFICIENCY.
Identifier: DOID:12679
Synonyms: kidney disorder involving deposition of calcium and oxalate or phosphate in the renal tubules; nephrocalcinoses
Parent terms: is a calcinosis; is a kidney disease
Child terms with annotated genes: amelogenesis imperfecta type 1G (1); SHORT syndrome (1); low molecular weight proteinuria with hypercalciuric nephrocalcinosis (3); midface hypoplasia, hearing impairment, elliptocytosis, and nephrocalcinosis (1)
Evidence codes: IDA direct assay; IEA electronic annotation

Associated genes (3):
- Brd4 (bromodomain containing 4): implicated via orthology, IEA based on Brd4 (Mmu)
- Polg2 (DNA polymerase gamma 2, accessory subunit): implicated via orthology, IEA based on Polg2 (Mmu)
- Pth (parathyroid hormone): implicated, IDA PMID:23344571

Further genes annotated to more specific terms (6):
- Ammecr1 (AMMECR nuclear protein 1)
- Clcn3 (Cl-/H+ antiporter 3)
- Clcn4 (Cl-/H+ antiporter 4)
- Clcn5 (Cl-/H+ antiporter 5)
- Fam20a (FAM20A, golgi associated secretory pathway pseudokinase)
- Pik3r1 (phosphoinositide-3-kinase regulatory subunit 1)
